# alcohol-related birth defects

Organism: Homo sapiens
Source: Rat Genome Database disease ontology annotations
Evidence codes: IAGP association of genotype and phenotype

A fetal alcohol spectrum disorder that results in damage to organs, bones, or muscles due to prenatal alcohol exposure.

Genes annotated directly (3):
- ANK3 (ankyrin 3): IAGP PMID:29109170
- ARHGEF10 (Rho guanine nucleotide exchange factor 10): IAGP PMID:31372216
- RPS6KA1 (ribosomal protein S6 kinase A1): IAGP PMID:29109170

Identifier: DOID:0050668
Synonyms: alcohol fetopathy; alcohol-related birth defect; ARBD
Parent terms: is a fetal alcohol spectrum disorder
